# decreased chondrocyte number

Organism: Mus musculus (genes given as human orthologs)
Source: Harmonizome dataset MPO Gene-Phenotype Associations
Set type: phenotype
Association: gene-phenotype associations from phenotyping studies of knockout mice
Measurement: association by various assays depending on phenotype

fewer than normal numbers of polymorphic cells that form cartilage (Mammalian Phenotype Ontology, MP_0000167)

Genes (14):
CREB3L2, FGF23, FGFR3, GDF5, GLI2, IRS1, MSX2, NLRP3, PRG4, PTHLH, SIK3, TBX15, TNS3, XYLT1

Link: http://www.informatics.jax.org/searches/Phat.cgi?id=MP:0000167
